# protein catabolic process at postsynapse

Organism: Rattus norvegicus
Source: Gene Ontology annotations
Aspect: biological process
Evidence codes: EXP inferred from experiment; IDA direct assay; IEA electronic annotation; IEP expression pattern; IMP mutant phenotype; ISO sequence orthology

The chemical reactions and pathways resulting in the breakdown of a protein at a postsynapse.

Genes annotated directly (5):
- Capn2 (calpain 2): involved in, IEA; ISO
- Capn1 (calpain 1): involved in, EXP PMID:10825658; IDA PMID:10825658; IEP PMID:10825658; EXP (occurs in cerebral cortex) PMID:24285894; 3 more
- Adam10 (ADAM metallopeptidase domain 10): involved in, ISO
- Psen1 (presenilin 1): involved in, IEA; ISO
- Psen2 (presenilin 2): involved in, ISO

Identifier: GO:0140249
Parent terms: is a protein catabolic process at synapse
